Organism: Homo sapiens
Source: Harmonizome dataset TargetScan Predicted Conserved microRNA Targets
Set type: microRNA
Association: target gene-microRNA associations predicted using conserved miRNA seed sequences
Measurement: association by computational motif search

Genes (278):
KIDINS220, KIAA0753, RAB33B, UBE2D3, SPRY3, TMC7, LMBRD2, EXOSC3, SLC35D1, CAST, ACSBG1, RALYL, BACH1, PCBP2, ELK4, HNRNPA2B1, MAPK9, ADD2, SRSF2, XKR7, MYBL2, TDRKH, SOS2, HMOX2, PCSK2,
ZBTB7B, SIPA1L2, ZBTB43, SV2B, RBBP9, IFNG, AFF2, RIMS2, GSPT1, MRS2, CAMKK2, MRFAP1L1, BEND4, SLC30A10, RANBP2, FGD5, CPT2, RAB39B, PTPN3, SLC28A3, RCC2, BCL2L2, PHLPP1, TBCC, ARFGEF2,
UBN2, SPOPL, OSBP, KLF6, SNX11, SCAI, SYN2, DUS2, BACH2, STK38L, SETD5, GRAMD2A, HNRNPUL1, PUS7, DCP2, CHL1, ARSI, SLC39A14, UBE2G1, DOK4, SOCS6, ADD1, GTF2H4, CYP2B6, BAHCC1,
PCF11, NGB, PHOX2B, NOPCHAP1, LCOR, VPS13B, KLF13, ARRDC3, TXLNG, HUNK, GNB4, DKK3, TMEM219, ZC4H2, POFUT1, SYNCRIP, MAP4K4, C8orf82, TBX3, ELL, TMEM229B, CDC14B, SLC6A15, YIPF6, KCMF1,
MDGA2, ADNP2, GLYR1, SPATA18, SOX5, MOGS, PABPC4L, E2F3, RIMBP2, KCNK15, RTL9, LAD1, GPD2, CEP170B, STAG3L4, SHTN1, STK39, MAP3K1, MKNK2, RNF41, PLCE1, DNMT3A, PLEKHM2, SAP30L, ADRB1,
AGFG1, POU2F3, CCDC178, CCDC120, F11R, ZNF618, PTGFRN, MAP3K12, NKX3-1, THRAP3, CPSF6, DCAF7, CCDC117, CHIC1, IGF2BP2, ZFX, LRCH4, SNAI2, CLOCK, FZD5, BPTF, HIPK3, SETD1B, SNTB2, ZMIZ1,
CACNA2D2, EIF2S1, VGLL4, TIMM10B, SESTD1, PATZ1, HTR2C, OGDHL, DRP2, DENR, ATXN1L, PABPC1L2A, STXBP5, CDC42SE1, LHX1, PDE1B, PRKCE, FABP3, DERL3, CREB1, OPCML, MTDH, FHL1, DESI1, TMEM150A,
CREBZF, HIF1AN, USP7, AAK1, APOOL, NSD2, FGF1, NAV1, TMEM143, C17orf100, SLC2A4RG, CRLS1, CREBRF, ZFTA, STC2, COLGALT1, RPS6KA3, FIGNL2, KLF16, JMJD7, ZBTB47, RNF44, ASB1, TRAF4, CBX7,
BTG1, SPATA13, GPR153, TTBK1, RGL1, BORCS6, ARL11, PEX26, ZBTB34, TNPO1, PXN, ZNF740, PTPRJ, KHNYN, CELF5, DNAJC30, PRKCA, SASH1, VPS26B, AFG2A, ZNF148, ENTPD1, GJC1, RAB6B, NUFIP2,
C2CD2, SHANK3, NSD1, C11orf58, HNRNPA3, PER1, RTF1, DHDDS, YOD1, STN1, SLC24A2, ITGA10, NRIP1, RALGAPA2, POU2F1, INSR, APBA1, TMEM64, CALU, SERINC5, CLYBL, NEUROD4, DCBLD2, ZNF710, FZD3,
C5orf24, OLFML2A, DLGAP2, C6orf89, SEPTIN3, POPDC1, ATP2B2, NFYA, SLC25A36, SLC1A2, ARHGAP26, ZKSCAN2, ELFN2, TMEM135, KREMEN1, KPNA6, MOB1B, STK17B, ZDHHC3, ATRNL1, NXF1, RORA, PODNL1, ATG12, PLEKHA8,
MGLL, ALPK3, KIF3B

Set: hsa-miR-3622b-3p
Link: http://www.targetscan.org/cgi-bin/targetscan/vert_70/targetscan.cgi?mirg=hsa-miR-3622b-3p
